Organism: Mus musculus
Source: Alliance of Genome Resources curated wild-type expression
Aspect: anatomical structure

Genes expressed here (10):
- Auts2 (autism susceptibility candidate 2): (TS28, RNA in situ) PMID:19948250
- Bcat1 (branched chain aminotransferase 1, cytosolic): (TS27, RNA in situ) PMID:17150414; (TS28, RNA in situ) PMID:17150414
- Cntn5 (contactin 5): (TS28, immunohistochemistry) PMID:28346043
- Epha5 (Eph receptor A5): (TS28, knock-in reporter) PMID:19326470; (TS27, knock-in reporter) PMID:19326470
- Ogfrl1 (opioid growth factor receptor-like 1): (TS28, RNA in situ) PMID:21862448
- Rcan2 (regulator of calcineurin 2): (TS28, immunohistochemistry) PMID:21862448
- Rora (RAR-related orphan receptor alpha): (TS28, RNA in situ) PMID:12966220; (TS27, RNA in situ) PMID:12966220
- Slc17a5 (solute carrier family 17 (anion/sugar transporter), member 5): (TS28, immunohistochemistry) PMID:16023578
- Usp8 (ubiquitin specific peptidase 8): (TS28, immunohistochemistry) PMID:20633544
- Wnt3 (WNT family member 3): (TS28, RNA in situ) PMID:1363370

Further genes annotated to more specific terms (21):
Calb1 Dmrtb1 Epha4 Htr1a Htr1b Htr1d Htr1f Kirrel3 Lhx2 Mir708 Prkaca Prkacb Prkar1a Prkar1b Prkar2a Prkar2b Prkcd Rorb Srgap1 Srgap2 Stx12

Structure: lateral thalamic group
Identifier: EMAPA:35487
Parent terms: part of dorsal thalamus
Child terms with annotated genes: ventral lateral thalamic nucleus (22)
